Organism: Macaca mulatta
Source: Gene Ontology annotations
Aspect: molecular function
Evidence codes: IBA biological aspect of ancestor; IEA electronic annotation

Genes annotated directly (3):
- A0A1D5QYU1: enables, IEA
- SELENBP1: enables, IEA
- GPX3 (glutathione peroxidase 3): enables, IBA; IEA

GO term: selenium binding
Binding to a selenium (Se) ion.
Identifier: GO:0008430
Parent terms: is a small molecule binding
